ZZEF1
Homo sapiens, Enrichr library BioPlex 2017

Set type: proteins that physically interact with the named protein or belong to its complex
Resource: http://bioplex.hms.harvard.edu/

Genes (39):
ACSBG2 ANGPT2 CAVIN1 CCNG1 CDK5RAP1 CHRDL1 CLEC3A COPS7B CPA6 DCAF12 DLK1 EGFL6 FGFRL1 FOSL2 GAST GLIPR1L2 GMNN GPR156 LYZL1 LYZL2 MRM1 MRPL10 MRPS24 MRPS34 NKAP
ODAD4 PARD6B POGLUT1 PRSS33 RBFA RPS4X RSPO1 SCCPDH SERPINA5 TRMT10C WFDC10A WNT9B YJU2B ZBBX
